Organism: Homo sapiens
Source: miEAA, miRTarBase mature

microRNAs (9):
hsa-miR-143-5p hsa-miR-4652-3p hsa-miR-4743-3p hsa-miR-5190 hsa-miR-5586-3p hsa-miR-642a-3p hsa-miR-642b-3p hsa-miR-6499-3p hsa-miR-6888-3p

microRNA set: MRPL57
